Relations of Homo sapiens WDR53 in MSigDB transcription factor motif sets, through Pathway Commons

WDR53 has its expression controlled by ELK1; ETS1; FOXO4; GATA1; HNF1A; MTF1; NKX2-1; TFAP2A; TFAP2C.